Organism: Homo sapiens
Source: miEAA, GO Annotations indirect mature

microRNAs (16):
hsa-let-7g-5p, hsa-miR-1-3p, hsa-miR-140-3p, hsa-miR-15b-5p, hsa-miR-200b-3p, hsa-miR-200c-3p, hsa-miR-218-5p, hsa-miR-26b-5p, hsa-miR-29a-3p, hsa-miR-29b-3p, hsa-miR-29c-3p, hsa-miR-30a-5p, hsa-miR-32-5p, hsa-miR-34a-5p, hsa-miR-615-3p, hsa-miR-92b-3p

microRNA set: cell-substrate junction assembly (GO:0007044)
